BCL11B (BCL11 transcription factor B)
Homo sapiens, ChEA3 tissue library, other lower GI

Content: genes co-expressed with the factor in samples of this tissue

Co-expressed genes (300):
MPP7 MBNL3 SACK1B RPS6KA3 PLCXD2 MGAT4A GPRIN3 PROX1 CYRIB C1GALT1 EEIG2 LY75 GCSAM SH3BGRL2 NR3C1 SGMS1 LCOR NT5C3A RAVER2 RAPGEF5 PLD1 LTA4H NR5A2 EML4 HECA
IPMK CD2AP PLOD2 GLCE VPS35 NDFIP2 ADD3 KBTBD11 RMND5A LCORL CCDC68 ATL2 TM9SF2 CAB39 CASK ABCB10 CAMK2D PDE1C PANK3 UGT8 CRYBG1 ELOVL7 ATP8A1 SLC35D1 STX7
SEMA6D ATP8B1 MACIR VPS13A USP38 GIPC2 TDRD7 CHPT1 GCNT1 DSC2 POF1B B3GNT5 CASP3 KBTBD8 CHRM3 GLS EPCAM SLC12A2 ANKMY2 PALS1 PCGF5 DENND1B ATP11B IKZF1 LMBRD2
PLCL2 LBR STK17B RALGPS2 GALNT1 KITLG ADGRG7 ARHGAP18 TNFRSF11A AP5M1 GABRB2 CDK8 TNIK KLF3 PAG1 AHR DYRK2 PRELID2 MB21D2 GOLIM4 DSG2 MAN1A1 SOX6 SELENOI XK
PTGER4 CD69 SNX4 PFKFB2 ZNF189 FOXN2 NHSL1 EGLN1 CREBL2 USP12 PDE3A STARD4 NCOA4 NEK7 CDKN1B GALNT3 FZD5 IL7 AOAH ANKS4B SNX2 PKN2 CCNG1 RALYL DENND5B
MAGI3 A1CF ERAP1 HNF4G TBC1D12 GBP3 CEBPG PRR5L EDEM3 GVINP1 TRAPPC8 NUDT12 GCH1 FAM135A PRKCB CYTIP GALC ABHD3 FUCA1 PANK1 CTNNB1 CDS1 NFATC2 RP11-407N17.3 SULT1B1
DUSP16 CCND2 SUCLG2 PICALM VAPA PGAP1 NR3C2 GAB1 BMP2K KIF5B CELF2 CAMK4 SSX2IP CXADR EPB41 GPR34 ICOS VAV3 PIK3CB DPYD ANO6 COBLL1 OPA1 CNOT6L CLINT1
CARMIL1 CASP5 PPP1R15B LRRC8D BMP5 ARL5A PIK3CG NET1 NECTIN3 AGFG1 SLC27A2 C5 ARHGAP12 CALM2 TDP2 BMX ABCD3 HMGCS1 SAMD5 LNX2 UBR2 CFTR NEDD4L APC BCL2L11
SULT1E1 SEC24A GNG12 GK SLMAP SPAST TM4SF20 GFI1 DENND4C STEAP2 NR1H4 FARP2 TEP1 CTSS NAPEPLD MTM1 KCTD3 LRATD1 KLHL15 TRAT1 NPY6RP GUCY2C RAP2A CDH17 REEP1
CMTM4 PLXDC2 RRAS2 MYO5B EDIL3 KDM7A CPD DENND11 CD47 FMO4 IRAG2 ARFGEF2 ACOX1 SPTBN1 RAP1A ERBIN BACH1 TTC39B BRWD3 CMPK2 OAT LNPEP CSNK1G3 RGS18 LRRC19
LIN7C VCAM1 LRPPRC LMTK2 TINAG P2RY13 CD164 ROCK2 PTPRK PPP4R3A ACE2 ABHD17B ELF1 NAB1 SETD3 CYLD BIVM-ERCC5 LIMA1 C12orf42 CD302 FLT3 FDX1 GALNT8 DMXL2 STK38L
ACVR2A CYP51A1 TMEM64 GALNTL6 EFL1 TSPAN8 RHOT1 CPEB3 CA13 SKAP2 CPEB4 PDE3B RAB3C CLRN3 YPEL2 GPR160 PLSCR1 UGCG GPR183 FEM1B ADAMDEC1 TBL1XR1 PELI2 PLAC8 ATE1
